Organism: Homo sapiens
Source: miEAA, miRTarBase mature

microRNAs (1):
hsa-miR-26b-5p

microRNA set: MB
